HSF1 (heat shock transcription factor 1)
Homo sapiens, ChEA3 tissue library, upper GI

Content: genes co-expressed with the factor in samples of this tissue

Co-expressed genes (300):
RP11-439L8.2 NIPA2 HOXA10 NSMF CYP26C1 INTS1 TSSK6 RP11-603B24.2 FBXL19 EFNA2 SUPT16HP1 KCNG1 TEKTIP1 SAPCD2 CDH3 RP11-80H5.5 CDC25B NAPRT UGT1A3 SLC1A5 AHCY GPC1 MROH6 EIF4A1P2 PRNP
LRRC45 POM121 RP11-146E13.5 RP11-262H14.5 FIBCD1 NRG1 MAZ SCD VAX2 TSSK5P NUTM2G FAM53A CCT5 AL021546.6 PROSER1 TEX19 FERMT1 COL17A1 HS6ST2 SSU72L2 YBX1 GPR75-ASB3 INCENP HOXD10 RUSC1
HOXD13 HOXD11 SLC7A5 HMX1 AJUBA GNB2 TLX1 TOP1MT GJA3 NOC2LP1 KLK4 ABCA2 CDK2 COCH AGRN UGT1A6 SSU72L5 PAX7 TOR4A ANXA8 SPATA2L EMX1 CHTF8 MTSS2 RPL13P
THEM6 SSTR5 ZFTRAF1 SPR KREMEN2 SLC3A2 TKT FSCN1 SNRPB IQCJ-SCHIP1 SLC9A3P2 PCSK9 ULBP3 NEK2P4 EIF5A RCC2 PLEC HDGF RP11-274B21.4 SLC25A43 ITGA6 RP11-989E6.13 KRT8P14 DUSP5P1 CCDC87
NOLC1 LHX3 NDOR1 POTEF HMGA1 ATXN2L FOXM1 CARD11 RP11-343C2.11 HNRNPA3P12 RANGAP1 PAQR4 SRP9P1 GLUD1 PFN1 TUBA4A UBQLN4P1 RP11-244F12.1 NOP2 RABL6 KRT74 IRAK1 PARP1 PLXNA1 EGFR
RHBDD2 YWHAZ SPINDOC TMEM250 XRCC6P2 KCNJ4 PSME2P2 PPAN-P2RY11 ALX4 ASF1B PHB1 CCT6A SACK1D WARS1 EIF4H MAFA RPS2P5 ALG1L6P CCAR2 SUMF2 YBX2 RP11-565P22.6 WNT3A YBX1P2 HOXC10
SLC5A6 SCDP1 ARTN ACTG1P1 MYBL2 CDC20 SNX5P1 B4GALT5 TPD52L2 WDR3 SNRPFP1 C1QL4 YWHAZP2 LAPTM4B RP11-815J4.7 AARS1 RPL7AP58 TMEM184B HOXA11 SCRIB HPRT1 SH2D2A RP11-766H1.1 CEP55 HNRNPA1P26
HNRNPA3P10 PADI3 FASN TRAFD1 ATP5MF-PTCD1 ST13P3 TFRC RAVER1 JAG2 ALDOA NUP210 ANXA2P1 RPL5P23 RP4-669L17.8 NUP98 IGFBP6 KRT8P13 LTBR XRCC6P5 HOXC9 RP1-4G17.5 MANEAL KRT8P18 LMNB1 RP11-5P18.10
KRT9 EIF5AP4 FAM201B HOXD12 RP5-961K14.1 RP11-1223D19.5 PSAT1 CUZD1 YWHAG UBE2O TUBA1B HGS LMNA GAPDHP70 ABHD17AP4 PSMF1 ARHGAP23 EIF4A1P7 ST13P4 ASS1 RP11-447H19.1 NUP188 TIGD3 SLC25A5P5 TPM3
KLK14 AC013268.3 CCT5P2 ESRRA HASPIN HCG4P3 GEMIN8P4 CMTM1 TMED10P2 BCL2L1 SIGMAR1 ZNF219 VAV2 PFKP SH3BP1 VOPP1 PTPN1 RP11-216L13.21 HELZ2 YWHAZP4 NECAB2 DUX4L9 CHCHD2 ABHD16B YTHDF1
RP4-734P14.4 SENP3-EIF4A1 ITGB4 ISY1-RAB43 PGAM5 SRC NSUN2 TRIM11 RUNX1 ACTBP2 NGEF PRDX1P1 EFL1 PCK2 LPCAT1 IFI44 ACTBP1 RP11-500M8.7 PCNPP1 DHTKD1 KRT8P48 RP11-630I5.1 MCM7 SEPTIN9 EEF1A2
PKM RNPEP LAMA5 AC145212.1 PYGO2 APH1A GJB3 PYGL TP53TG5 TRIB3 KRT8P7 HMGA1P1 CRYBB2 SETP14 SPANXC ARHGEF16 HTR6 FPGS HNRNPA1P8 TK1 RP11-61N20.3 CAV1 PLK1 RP11-267D19.2 NACC1
